Organism: Homo sapiens
Source: ChEA3 tissue library, skin
Content: genes co-expressed with the factor in samples of this tissue

Co-expressed genes (300):
RP11-255B23.1, RP11-718B12.5, PRKD1, MTND2P24, SEPTIN2P1, FAM221B, SNRNP48, RHOQP3, RP11-666A8.11, HIPK4, PCDH8P1, MTCO1P3, MT1B, ZNF337, RPL37P4, RP11-809N8.5, RP13-279N23.2, RHOQP2, DTD2, OSER1, TATDN1, HMGB1P11, RP3-403A15.1, RP11-263C16.2, RPL35AP35,
RP11-120J4.1, RP9, RP11-410L14.1, BYSL, RPS26P43, LSM6P2, H3P36, RPL32P31, CDK8, CTC-498M16.3, RP4-796I17.5, RP11-497K15.1, MT1P3, RP5-1189B24.1, RPL18AP15, RPL12P17, FIZ1, DYNLL1P7, PMM2, SRARP, RP11-702C7.2, NAPG, NUB1, PSMC1P5, RP11-444J21.2,
ENDOV, ATP11C, MTCO1P18, MTCYBP16, SLFN12, RPL7AP73, PDCD6, PLA2G15, RP11-563H6.1, OCIAD1, RP11-490D19.8, RP11-459A10.1, EEF1A1P20, RP5-1099C19.2, TMEM266, CACNG8, RPL5P11, VDAC3P1, PDILT, AC006335.11, RP3-406A7.3, MTCO2P2, SPATA31A7, CHRNB4, MTCYBP7,
DNAH14, PCDHB13, POLRMTP1, AL353898.1, MAPK12, AC005336.5, AC019109.1, OTUD4P1, HMGB1P41, PIN4, PDE1C, PTMAP1, MSH5, NDN, MTCO1P14, KIAA2012, RP11-420A21.1, BDNF, RP11-144L1.8, RP11-209M4.1, TLE4, RP11-218F4.2, MINDY2, GDPD4, RP11-586D19.1,
RP11-157G21.2, CDKN2D, ZZZ3, MRPS17P1, RP11-270M14.1, RP11-231P20.6, CTD-3066C23.1, ZNF713, NIBAN3, NOTO, VSX1, ANXA13, AL365202.1, VPS29, SLC12A3, UPF3A, SH3RF1, RPL29P7, EML6, NEXN, RPL12P44, ACBD7, HMGB1P27, RPL7P48, RP11-390M11.1,
C12orf60, COA8, FRMPD3, ITGAE, GOLGA6L1, AC016549.1, CDH2, FIP1L1, BEX1, PRPF38B, CHST6, ANKS1B, ACTG1P9, TLCD3B, MICB, KLRC1, CTC-287O8.1, TTF2, VSIG1, RP11-1016B18.1, GRIK2, TBC1D27P, RP11-181C21.4, RP11-7F17.1, RP11-267J23.4,
FAM227A, LETM2, ANKRD40, HMGB1P5, SPACA6, BCL2L15, NDUFB4P11, PTGES3L, AC133965.1, ADGRG2, CCDC142, FNBP1P1, GDF5-AS1, ZNF835, RP3-499B10.3, RP11-83J16.3, ADGRD2, HERC2P9, GRM6, STMND1, SOCS5, EXOG, STARD13, HMGB1P39, RPL23P11,
SPRED3, P3H1, ARSJ, FLT3LG, ZNF594, ODAD3, PCDHA9, RAB26, SYT5, RP11-65E22.2, ANKRD62, KCNJ11, ZNF154, PRRT3, PCDHA10, AL354828.2, P2RX5-TAX1BP3, ABHD1, FBXL18, AC093826.1, CMB9-22P13.1, IYD, KCNG4, RP11-4M23.4, ATP1A4,
ZIK1P1, CLCN2, SPC25, SUPT20H, IGHVII-23-1, CTB-159G17.3, RP5-1198O20.5, SEPTIN11, DOCK5, POM121L7P, AC004953.1, RP11-44D5.1, SLC28A2, AC069542.1, AC087650.1, HERC2P5, ZNF674, RP11-339B9.1, AC109829.2, DYDC1, INGX, ZNF383, FN3K, ZNF726, HERC2P8,
SMIM31, CCDC66, NLK, PCDHGB8P, ITGA10, LEAP2, EIF4G3, ZNF843, RP11-55K22.2, NMNAT1, RP11-644F5.10, CATSPERG, SCIMP, RP11-36C20.1, SGIP1, ZNF814, MDS2, RP11-190C22.1, AC074019.2, CFAP74, TMF1, FAM86DP, RP11-386I23.1, AL691477.1, AC005086.2,
DERL2, RP11-169L17.3, HNRNPA1P3, MTATP8P1, ZNF785, SRGAP1, KCTD19, PRKCA, RP11-346I3.2, LRRC36, GYG2P1, PSPN, OXTR, RP11-383G6.4, PNLIPRP1, TERB1, SCN3B, TLN2, EFCAB13, RFLNB, AL353662.1, ASB18, AC007347.1, RPL5P32, CDH18,
ZBTB8B, ELOCP33, PCDHA5, RP11-124D2.7, MTND1P23, NREP, HAMP, SLC35G2, MTND4P35, CERS5, SLC2A5, CFAP299, OR1AB1P, CRYBB2P1, FMN2, HMGB1P8, EPOR, SPIB, TBX5, AC156455.2, RP11-193E15.4, AMD1P4, DEPDC5, POLN, USP32P2

Transcription factor: ZNF827 (zinc finger protein 827)
